microRNA set: Bcap31
Species: Mus musculus
Database: miEAA, NPInter mature

microRNAs (10):
- mmu-miR-509-3p
- mmu-miR-1960
- mmu-miR-673-3p
- mmu-miR-883b-3p
- mmu-miR-1193-3p
- mmu-miR-665-3p
- mmu-miR-1955-5p
- mmu-miR-883a-3p
- mmu-miR-582-3p
- mmu-miR-302c-3p
